Organism: Homo sapiens
Source: Harmonizome dataset GO Biological Process Annotations 2025
Set type: biological process
Association: gene-biological process associations from curated gene annotations
Measurement: association by literature curation

Genes (9):
AKR1A1 AKR1B1 AKR1B10 AKR1C1 AKR1C2 AKR1C3 AKR1C4 AKR7A2 CBR4

Set: aminoglycoside antibiotic metabolic process
The chemical reactions and pathways involving an aminoglycoside antibiotic, any member of a group of broad spectrum antibiotics, of similar toxicity and pharmacology, that contain an aminodeoxysugar, an amino- or guanidino-substituted inositol ring, and one or more residues of other sugars. The group includes streptomycin, neomycin, framycetin, kanamycin, paromomycin, and gentamicin. (Gene Ontology, GO_0030647)
Link: http://amigo.geneontology.org/amigo/term/GO:0030647
